Organism: Homo sapiens
Source: miEAA, NPInter mature

microRNAs (19):
- hsa-miR-96-3p
- hsa-miR-4279
- hsa-miR-31-3p
- hsa-miR-200c-3p
- hsa-miR-629-3p
- hsa-miR-2113
- hsa-miR-200b-3p
- hsa-miR-182-3p
- hsa-miR-409-3p
- hsa-miR-19b-1-5p
- hsa-miR-150-3p
- hsa-miR-222-3p
- hsa-miR-429
- hsa-miR-2115-3p
- hsa-miR-493-3p
- hsa-miR-221-3p
- hsa-miR-298
- hsa-miR-19a-3p
- hsa-miR-19b-2-5p

microRNA set: RIMS3
